Coenzyme A biosynthesis
Homo sapiens, Harmonizome dataset Reactome Pathways 2024

Link: https://reactome.org/PathwayBrowser/#/R-HSA-196783
Set type: pathway
Association: protein-pathway associations from curated pathways
Measurement: association by literature curation

Genes (7):
COASY, DCAKD, PANK1, PANK2, PANK3, PPCDC, PPCS
